Disease: galactose epimerase deficiency
Species: Drosophila melanogaster
Database: Alliance of Genome Resources disease annotations
Description: A galactosemia that has material basis in homozygous or compound heterozygous mutation in the GALE gene on chromosome 1p36.11.
Identifier: DOID:0111458
Synonyms: epimerase deficiency galactosemia; epimerase deficiency galactosemias; GALAC3; galactose epimerase deficiencies; Galactosemia 3; Galactosemia III
Parent terms: is a autosomal recessive disease; is a galactosemia
Evidence codes: IEA electronic annotation

Associated genes (1):
- Gale (UDP-galactose 4'-epimerase): implicated via orthology, IEA based on GALE (Hsa)
